# Pre-NOTCH Transcription and Translation

Organism: Rattus norvegicus
Source: Reactome, Enrichment Map gene sets
Note: members projected from human orthologs

Genes (2):
Elf3, Prkci

Identifier: R-RNO-1912408.1
